Organism: Mus musculus
Source: Gene Ontology annotations
Aspect: biological process
Evidence codes: ISO sequence orthology

Genes annotated directly (1):
- Lipc (lipase C, hepatic type): involved in, ISO

Further genes annotated to more specific terms (33):
- Ces1d (carboxylesterase 1D)
- Pnpla1 (patatin-like phospholipase domain containing 1)
- Apob (apolipoprotein B)
- Lipe (lipase E, hormone sensitive type)
- Pnpla2 (patatin-like phospholipase domain containing 2)
- Pnliprp1 (pancreatic lipase related protein 1)
- Faah (fatty acid amide hydrolase)
- Abhd12b (abhydrolase domain containing 12B)
- Lpl (lipoprotein lipase)
- Pnpla5 (patatin-like phospholipase domain containing 5)
- Pnlip (pancreatic lipase)
- Ddhd2 (DDHD domain containing 2)
- Lipg (lipase G, endothelial type)
- Plb1 (phospholipase B1)
- Daglb (diacylglycerol lipase, beta)
- Apoa5 (apolipoprotein A-V)
- Apoc3 (apolipoprotein C-III)
- Dgkd (diacylglycerol kinase, delta)
- Abhd12 (abhydrolase domain containing 12)
- Abhd2 (abhydrolase domain containing 2)
- Abhd16b (abhydrolase domain containing 16B)
- Gpihbp1 (GPI-anchored HDL-binding protein 1)
- Pnliprp2 (pancreatic lipase-related protein 2)
- Mgll (monoglyceride lipase)
- Abhd6 (abhydrolase domain containing 6)
- Dagla (diacylglycerol lipase, alpha)
- Apoa2 (apolipoprotein A-II)
- Fabp4 (fatty acid binding protein 4, adipocyte)
- Aadac (arylacetamide deacetylase)
- Lypla2 (lysophospholipase 2)
- Cps1 (carbamoyl-phosphate synthetase 1)
- Abhd16a (abhydrolase domain containing 16A)
- Pnpla3 (patatin-like phospholipase domain containing 3)

GO term: neutral lipid catabolic process
The chemical reactions and pathways resulting in the breakdown of neutral lipids, lipids only soluble in solvents of very low polarity.
Identifier: GO:0046461
Synonyms: neutral lipid breakdown; neutral lipid catabolism; neutral lipid degradation
Parent terms: is a neutral lipid metabolic process
Child terms with annotated genes: acylglycerol catabolic process (34)
